Gene set: Norovirus Hu/GII.4/NIHIC28.5/2012/USA protein p48 (gene: POL)
Species: Homo sapiens
Database: Enrichr library Virus-Host PPI P-HIPSTer 2020
Set type: human proteins that interact, or are predicted to interact, with a virus or viral protein
Resource: http://phipster.org/

Genes (54):
ENAH GRB2 MSN SRPK2 SRC MTA1 ARHGEF4 NPM1 SQSTM1 PDE4D GSK3B LYN BAG3 APP EGFR TARS1 ARHGEF11 WASF1 FN1 EVL FMNL1 RBM15 ESR1 ELAVL1 PFAS
SNRPD3 HSP90AA1 TP53 FBXO11 BRCA1 MEX3C SUMO2 TRIM28 STAT1 ITGA4 SORBS2 LILRB1 VARS1 ARRB2 HSPA5 VCAM1 ATM EZR RAPH1 VCP DIAPH1 EP300 FASLG STAT3 HSP90AB1
DAAM1 YLPM1 CD8A SNRPE
